Phenotype: resistance to chemicals: increased (nystatin)
Species: Nakaseomyces glabratus CBS 138
Database: Candida Genome Database phenotype annotations
Parent terms: is a resistance to chemicals: increased

Genes whose perturbation gives this phenotype (1):
- ERG6 (sterol 24-C-methyltransferase): null, haploid, classical genetics PMID:36047961
